# leptocytosis

Organism: Mus musculus
Source: Mouse Genome Informatics, Mammalian Phenotype annotations of single-gene genotypes

the presence of unusually thin or flattened red blood cells that when stained show a dark center and a peripheral ring of hemoglobin, separated by a pale unstained ring containing less hemoglobin, resulting in a bull's-eye appearance and resembling a 3D sombrero when viewed under EM; seen in certain anemias, thalassemias, hemoglobinopathies, obstructive jaundice, and the post-splenectomy state

Genes whose perturbation gives this phenotype (8):
- Ahsp (alpha hemoglobin stabilizing protein): Ahsp<tm1.1Mjwe>/Ahsp<tm1.1Mjwe> PMID:15545996; Ahsp<tm1Mjwe>/Ahsp<tm1Mjwe> PMID:15545996
- Fech (ferrochelatase): Fech<m1Pas>/Fech<m1Pas> PMID:1939658
- Hba (hemoglobin alpha chain complex): Hba<tm1Ney>/Hba<tm1Ney> PMID:12920035; Hba<b2(th)>/Hba<+> PMID:430558; Hba<b3(th)>/Hba<+> PMID:430558
- Hbb-b1 (hemoglobin, beta adult major chain): Hbb-b1<MommeD7>/Hbb-b1<+> PMID:23040355; Hbb-b1<Rbc13>/Hbb-b1<+> PMID:23040355
- Ppp1r15a (protein phosphatase 1, regulatory subunit 15A): Ppp1r15a<tm1.1Ajf>/Ppp1r15a<tm1.1Ajf> PMID:16478986
- Slc40a1 (solute carrier family 40 (iron-regulated transporter), member 1): Slc40a1<ffe>/Slc40a1<+> PMID:17289807
- Steap3 (STEAP family member 3): Steap3<fred>/Steap3<fred> PMID:18955558
- Tspan33 (tetraspanin 33): Tspan33<tm1Stsa>/Tspan33<tm1Stsa> PMID:17158226

Identifier: MP:0010175
Synonyms: increased codocyte number; increased Mexican hat cell number; increased target cell number; Mexican hat erythrocytes; target erythrocytes; wafer-thin erythrocytes
Parent terms: is a abnormal erythrocyte morphology
